# endothelin A receptor binding (GO:0031707)

Organism: Mus musculus
Source: miEAA, GO Annotations indirect mature

microRNAs (1):
mmu-miR-105
